Cyclin-dependent kinase 7 (CDK7)
Therapeutic Target Database, clinical trial target

Gene: CDK7
Synonyms: TFIIH basal transcription factor complex kinase subunit; Serine/threonine-protein kinase 1; P39 Mo15; MO15; Cell division protein kinase 7; CDKN7; CDK-activating kinase 1; CDK-activating kinase; CAK1; CAK; 39 kDa protein kinase
Class: Kinase
EC number: EC 2.7.11.22
Function: Cyclin-dependent kinases (CDKs) are activated by the binding to a cyclin and mediate the progression through the cell cycle. Each different complex controls a specific transition between 2 subsequent phases in the cell cycle. Required for both activation and complex formation of CDK1/cyclin-B during G2-M transition, and for activation of CDK2/cyclins during G1-S transition (but not complex formation). CDK7 is the catalytic subunit of the CDK-activating kinase (CAK) complex. Phosphorylates SPT5/SUPT5H, SF1/NR5A1, POLR2A, p53/TP53, CDK1, CDK2, CDK4, CDK6 and CDK11B/CDK11. CAK activates the cyclin-associated kinases CDK1, CDK2, CDK4 and CDK6 by threonine phosphorylation, thus regulating cell cycle progression. CAK complexed to the core-TFIIH basal transcription factor activates RNA polymerase II by serine phosphorylation of the repetitive C-terminal domain (CTD) of its large subunit (POLR2A), allowing its escape from the promoter and elongation of the transcripts. Phosphorylation of POLR2A in complex with DNA promotes transcription initiation by triggering dissociation from DNA. Its expression and activity are constant throughout the cell cycle. Upon DNA damage, triggers p53/TP53 activation by phosphorylation, but is inactivated in turn by p53/TP53; this feedback loop may lead to an arrest of the cell cycle and of the transcription, helping in cell recovery, or to apoptosis. Required for DNA-bound peptides-mediated transcription and cellular growth inhibition. Serine/threonine kinase involved in cell cycle control and in RNA polymerase II-mediated RNA transcription.

Drugs by highest clinical status
Phase 2: R-roscovitine (inhibitor)
Phase 1/2: Samuraciclib
Phase 1: SY-1365 (inhibitor); LY3405105; SY-5609; SNS-032 (inhibitor); BTX-A51
Patented: Pyrazolo-triazine derivative 1 (inhibitor); PMID26161698-Compound-34 (inhibitor); Pyrazolo-triazine derivative 2 (inhibitor); Roscovitine derivative 1 (inhibitor); Tricyclic benzimidazole derivative 1 (inhibitor); Oxazolyl methylthiothiazole derivative 1 (inhibitor)
Discontinued in Phase 1: R547 (inhibitor); ZK 304709 (inhibitor)
Investigative: THZ1 (inhibitor); 2,5-dichloro-N-p-tolylthiophene-3-sulfonamide (inhibitor); RGB-286147 (inhibitor); PF-228 (inhibitor); NU6140 (inhibitor); Phosphonothreonine (inhibitor)
